Nr0b1 (nuclear receptor subfamily 0, group B, member 1)
Mus musculus, TFLink, small- and large-scale evidence

Targets (12):
Cyp11a1 Cyp19a1 Esrrg Hnf4a Insl3 Nr5a1 Pou5f1 Pparg Rgl2 Sf1 Srebf1 Star
